Organism: Homo sapiens
Source: Harmonizome dataset Allen Brain Atlas Adult Human Brain Tissue Gene Expression Profiles
Set type: tissue
Association: gene-tissue associations by differential expression of gene across tissues
Measurement: gene expression by microarray

High expression (869):
PLAGL1, LRRK2, VWA2, ZBTB21, SLC25A37, USF2, HES6, KCNT1, BMP8B, AKAP7, LRRC28, CUX1, HECW1, NFAT5, SUGP2, MEF2A, ATP2B2, CNTN5, VCX, UBE2Q2P1, LYSMD4, BMP8A, SCN10A, GOLGA2P3Y, TRERF1,
MIR9-3HG, NR2F1, TCEAL2, ANAPC4, EDNRA, ETV4, OSBP2, CACNG7, ITGA11, FGF18, PMS2P2, EVL, CORO6, POTEF, CMYA5, EHD2, OXCT2, DLG5, SLC12A5, CAMTA2, PTGIS, ITGB3, PDIA5, RGPD4, POU6F2,
FAM13B, ANKS1A, LOC441601, ZBTB43, PHLDB2, CHST10, MIAT, CCSAP, CYTH3, PXYLP1, ACIN1, GOLGA6L9, JDP2, TMEM127, TENM2, PTCHD4, OR2AK2, GOLGA6L1, EP400, DNAJC5G, VCX2, CEMIP, HPSE, VSTM2A, GCC2,
MOGAT1, STOX2, ASAP1-IT1, SV2A, ERC2-IT1, PMS2P5, BCOR, PCDH7, DPT, GOLGA8CP, DUSP7, LAMA3, CNNM1, GOLGA6L5P, DTX2P1-UPK3BP1-PMS2P11, PXDNL, ITIH4, ANKRD18DP, DAXX, PMS2P3, ETV6, TTC28, MGC16025, PPARD, UNC13B,
GOLGA8O, TRAF7, TRIM54, IL6R, JAKMIP2, HDAC4, JAK2, GRHL2, CACNA1D, CDK11B, C5orf24, DUSP8, ZYX, ELFN1, RPL23AP64, HIVEP2, EGR1, SYCP2, LMTK2, SLC25A12, HYMAI, NIM1K, LOC283683, VIPR2, RASA3,
PTPRD, IGF1R, BRINP1, RAI1, PKD2L2, SGCG, SLC5A6, STX1B, SEPTIN7P2, IGFL4, PLEKHA6, SPIRE1, RAB11FIP2, ARHGEF7, ICA1, ZBTB7A, LTO1, IL7R, ZBTB7C, CHGA, AMMECR1, PTGR3, ATP8B1, CDC42BPA, ABHD17A,
CEP152, TACC2, BRSK2, NEU4, PPL, TRPC3, DPP4, LOC200726, PARM1, MYBBP1A, PRRT3, SFXN5, IL1RAP, BRINP3, CSRNP2, TPRXL, SCN1B, MIS18BP1, LOC100288367, PCNT, RIMS4, ANKH, BEAN1, CHFR, P4HTM,
MTCL3, OXGR1, ZNF641, SEMA7A, ACSL6, LUC7L, CNST, DIP2A, DPY19L2P2, MED9, ARMCX4, SPATS2L, BRD3, PCDHB12, PINX1, PDS5B, PCDH11X, BRSK1, LOC441455, GVINP1, NAALAD2, ADGRB1, CRHR2, CSNK1G2, JCAD,
LOC728637, MIX23, ZNF37BP, IPO7, PHF21B, PIK3CA, SEMA5B, PMS2P4, SAFB2, MFHAS1, CTNNAL1, SLC44A5, FOXP1, PMS2, TNNI3K, IPO5, TACC1, OSBPL6, GPR161, CAMK2G, VSTM1, ATG16L1, TAF4B, BHLHE40, PLEKHH2,
IFT172, MRPL33, WDR4, SFSWAP, GPCPD1, TMEM86B, PPM1L, ZNF785, TTC39C, PAPSS2, TCERG1, C1RL, DUX4L15, CCL1, IMPA2, BICDL1, FBLN7, SRL, TBR1, RASGRF1, PKNOX2, ZNF513, SLC38A11, NGRN, CDC37,
GSAP, ZNF511, DHX33, ATP13A3, JAM2, MUM1, ANKRD26, DRP2, GALR1, SH3BP5L, LCE5A, PCDHB14, PRINS, ANKS3, DPY19L2, GK3, HSFX1, ARL4C, PSPC1, LINC00923, STX8, PPP2R2B, LOC100190986, KIF5A, TECTA,
HTR1B, LIPI, POU6F1, LINC01347, EML6, LOC100294362, TTC14, RHBDL3, AKAP17A, FSTL1, ENTREP2, ZC3H7B, SLC24A4, SLC45A4, PIGL, SPTSSB, DQX1, NCOR2, SLC4A9, STRBP, SLC12A8, TCHP, ZNF711, FOXO3, LOC652276,
SLC23A2, BLTP1, KAT6B, PDP1, TRMT2B, ZNF385B, PRPF40B, NIPAL2, RGS7, TRAF5, UBE2D1, TRAM2, OR5T2, KREMEN1, MAP3K13, CPLX1, DSCAM, DDX4, SLC39A14, OSBPL3, MECP2, GK, RBM33, SCN5A, SSBP2,
MSRB3, MAST4, RTKN2, WDR19, PRDM8, LOC100287497, MATN4, LDB1, SCN1A, CSMD2, COL5A1, SH3RF2, PES1, RBM48, CLEC16A, PCDHB10, INTS4P1, TMOD2, TPTE2P6, BCL3, PXDN, KCNA2, SCRT1, CAB39L, ALOX12P2,
MINDY4, CNTNAP1, RGR, ATXN1, STK36, SORL1, RBM19, RASSF4, PLAU, PHYH, JPH3, ENTPD4, LITATS1, PTTG1, ADGRL1, ARC, FLJ21408, N4BP2L1, UPF2, STARD5, PLXND1, LAG3, PLEKHM2, LRRC8C, CTNND1,
TCOF1, ILDR2, RAB40C, LRRC4, ABCC1, LOC100132261, SYT6, SGIP1, KHSRP, FYB2, TUT7, MRGBP, TAFA2, ASH1L, MYO19, B4GALNT3, FBXO46, EEPD1, BRI3BP, NAP1L2, GABRB2, HDGFL2, SCN8A, SLC6A17, GMEB2,
TMEM132E, SLC35E1, YY1P2, KIF15, ARHGEF18, CDC42EP3, STAC2, AHI1, PRKCA, MDH1B, GRAMD1B, TRIM44, AIM2, SERTAD4, RORB, STX6, SEPTIN14, KIAA1671, HIVEP3, TRIAP1, NCEH1, NEGR1, SPINK2, TNFAIP1, CAMK1,
PHAX, LPCAT4, MAP4K2, SRSF5, KDM5D, SPDYE2B, MIR600HG, PHTF2, PATE2, TBC1D30, NTNG1, OR2L13, CEP290, RBFOX1, ATP2B3, KNDC1, PRMT8, ARPP21, AKAP10, SNTG1, POLDIP2, CCDC14, LOC730101, SEPTIN11, SEPHS2,
TSPAN13, ALDH8A1, ANKFY1, ANKRD62, KIF5C, LRFN5, PTPN14, IMPA1, MOSMO, SATB1, CLIP2, VPS36, TBC1D1, PIP5K1A, ARHGAP44, SRC, DSCAML1, NDUFAF7, PPP2R5D, FGFR1OP2, PMS2P1, FGF13, ASPNAT, LOC440084, NPIPA3,
RHOBTB1, NR3C2, YTHDC2, NALF1, PTTG2, IDE, RPTOR, PRR16, ST3GAL6, UTP23, TSHZ1, FAM193B, ZNF768, IGFBP2, OR4N3P, NCKIPSD, JAKMIP3, LRRC4C, BTBD8, PCDHB11, FBXO38, SOCS2, FMN2, FGD6, ISY1,
EDEM1, ARHGAP10, BACH2, KCNB1, CEACAM7, MICAL1, KIAA0753, GABRG3, MTHFR, ACSBG2, LOC154761, PRH2, ANTXR2, RPH3A, MCF2L2, RABGAP1, CSRNP3, ADNP2, CRLS1, FBN1, PCSK1, PCDHB9, MUC20, FOXK2, ZFYVE27,
DTWD2, STK40, HRH2, VGLL4, HR, SPAG6, DLGAP1, RANBP2, SEMA6D, PROSER3, TCF3, RPS6KA3, NR2C2, MAN1A2, CALCOCO1, RIPK1, CUX2, SMPD3, DPP8, THG1L, CFAP69, TAOK3, YPEL4, FKBP15, CBY1,
HUNK, MTUS2, BBS5, ZNF780B, CARD9, CD47, AIFM3, H4C11, CPEB4, PCDHB16, DLGAP2, PPP1R13B, PLXNA4, NOB1, USP9Y, NCOA3, PTTG3P, PCDH11Y, DCLRE1A, PIP5K1C, METTL2A, LOC100130811, FLJ30901, SSBP3, SCAI,
LENG1, VAV3, CDK14, CFAP418, ACSL3, SLC5A4, C16orf46, CACNA1C, RMC1, KLC4, PHF21A, LINC03124, CDKL1, PHF8, VTI1A, WNK2, CCDC57, PPP3CC, LRRFIP1, LOC645181, NELFA, GFRA2, FMN1, ABHD17AP3, XPO5,
ANKRD16, CCER2, CNTNAP5, HDAC7, REXO1, TENM4, ADGRA1, EYA4, DCBLD2, ASB13, RBM6, SDR16C5, RSPH10B, EIF4G3, BASP1-AS1, LOC100131826, DNAJC5, MPHOSPH8, GASK1B, LOC643923, SLC29A1, RAD52, CCDC47, ZNF358, FOCAD,
FLJ45513, STXBP1, RASA2, HTR1F, POM121B, GCNT4, SPEG, NME5, LINC01102, TSC22D1, USP36, CDC5L, MARK1, MNT, RCC2, ENPP5, PPFIA2, RAPGEFL1, KDM5C, LRIG3, FOXH1, ZMYND8, MERTK, SLC8B1, RYR2,
ARSB, ARL2BP, KIF27, LRP8, ARHGAP11B, ADRB1, PPIL2, CDH12, PIK3R1, TTC21B, FSTL4, LRRC55, CELSR2, GATD1, ZBTB4, MXD1, ADAMTS13, L2HGDH, EMILIN3, RBFOX2, PAK6, PIN4P1, MAP3K5, FAM86DP, LINC01011,
STS, ALKBH8, INSYN1, ROR2, ANKRD34C, ING5, BID, ABCA9, HIC2, MAP3K8, LOC256374, NFIC, DRC2, RAB11FIP3, SOST, AFAP1-AS1, RBM15B, NPIPA5, KDM2A, CITED2, FTSJ3, PDGFRB, TLK2, SORBS1, TYW1B,
SPPL2A, OLFML2A, PPP1R12B, CLPX, NPY2R, HCN1, ITSN2, POTED, SAMD12, OR1N2, UBA5, TRMT10A, ROCK2, UXS1, NAV2, RAD54B, TMED6, SOHLH1, ZNFX1, SPIDR, AREG, TC2N, ARHGAP26, MYCBP2, YLPM1,
DNA2, SLITRK3, AP1S3, PPP1R16A, LOC100129321, TAPBP, IGF2BP3, C2CD3, ITSN1, ZNF417, MIR31HG, EFCAB6, CEP295, GHRLOS, TXLNG, LOC100128108, POU3F1, PHF14, NCOA2, PABPN1, ZNF346, AGO1, PRB4, ACTN4, BCLAF1,
LHFPL4, ADD1, SLC38A7, PVR, PPP2R2C, STX19, CCL15, TTLL11, NAGPA, EPHB2, BCAS4, ZSCAN12, PLCB1, UBALD2, BRAF, LOC727799, SMCO2, ATP6AP1L, OSTN, GNL3L, DNMT3A, TBCK, SKI, RNF157, TMEM8B,
SRRM2, PDZD4, MOK, EXTL2, LINC00689, OSBPL5, NAA50, SEPTIN8, KCNIP2, NPTN, FASTKD1, CACNA1I, RASA1, AGRN, MET, EMC3-AS1, TENT2, KCNA6, ODF2L, TRIB2, ADCY9, RIPOR1, GIGYF2, HECW2, INTS9,
ESRRG, PMM2, TADA3, SNAP91, LMTK3, ZNF71, TBX1, LINGO2, PDE7B, ADGRA2, SORCS1, MTRFR, RASIP1, DDI2, PDE8B, DYNC2H1, CTTNBP2, TAF15, CSMD1, TSLIG2, MDN1, PEX5, PPARGC1A, CMKLR1, TBC1D17,
LOC646548, GRIK4, HIVEP1, CSNK1E, IL17RC, TCEAL4, POMZP3, CENPBD1P, RAB40AL, FAM20A, NHSL3, CORO2B, KLF12, VWA3A, UBN2, AOPEP, BMS1, ARFGAP1, PIAS1, STIM2, KAT2A, UBQLN4, EIF4A2, KRABD3, CIZ1,
TCERG1L, PDE4A, PMS2P9, LINC01001, GREB1, R3HDM2, QRICH2, SNED1, ZFAT, KIAA0513, FAM168A, CLMP, BDP1, AKR1E2, KCNMB3, HAPSTR1, OR2L3, UBR7, TAF8

Low expression (1018):
SLA, LOC440934, SLX9, UBA52, COMMD6, OAZ3, MANF, LOC100131785, TRAPPC2L, TRIM27, MTHFD1L, PCED1B, SSR4, SNTG2, SSBP1, AK9, PNPLA4, LSM7, PKIB, HSDL1, CD300A, CCT5, PPID, ALG14, MYADM,
ZFP64, CD83, COPG2, NPAP1, TP53TG3, DLEU1, RNASEH2A, CDC45, KLHL35, SPRR2C, UFD1, SOWAHD, ANKRD22, INHBE, GOLPH3L, RTRAF, C6orf52, LOC286359, SCNM1, TFDP2, TBCA, CFAP68, RTP5, HSBP1, LCE4A,
ALOX5, TLL1, OTOF, IGFN1, SLC5A12, TCN1, TDRD9, GABRR1, TUBA3D, TMEM40, TPST1, TBCB, STYXL2, LOC392145, LOC100286895, COPS6, RABAC1, PSMB1, ALG8, SLC16A11, FLJ37035, GEMIN8P4, HEBP1, LCP1, SWI5,
LY86, HKDC1, SUMO3, BCL2L10, SNX2, ZPR1, SQLE, MAP1LC3C, LRRC47, HLA-DQB2, RNF7, VSTM2B, TPO, TASL, LAMTOR2, LILRB4, CYBB, HBE1, TALDO1, DSEL, FBXO15, RGPD8, G6PC1, HK2, TGIF2LY,
AIF1, NXPH4, PITHD1, PLPP4, MRPS11, CXCL17, TXNRD3, DUSP13B, LDHC, SARNP, KYNU, ASF1B, RNF139, PLAAT2, KCNH2, NPB, ZCCHC12, BPHL, UQCC3, RHBDF2, LOC554207, TCEA3, COPE, SNRPEP4, DNAJC12,
UBE2S, OR6K2, AP3S2, UQCC6, CLDN16, MYO1A, PATE3, GPR142, LST1, APTX, GAFA1, CYB5R1, ACTRT1, KDELR3, LOC149351, SLC18A1, FOLR2, H2AC19, ME2, LETR1, SCAPER, CLEC9A, RTBDN, H2AC6, TXNL4A,
SIGLEC8, FLVCR1-DT, OPRM1, ECHDC3, TMEM176B, TTC27, C1QA, LAPTM5, F9, SNRPC, APRT, SLC6A16, LOC100131482, HLA-DMB, MPO, SF3B6, DPH5, RPA3, KCNQ1, LINC01554, TMEM64, ALKBH7, EIF6, WDR83OS, TATDN1,
CMC1, ALDOB, GAL, ASS1, ARHGAP45, IFT27, SNRPG, DTNBP1, MRPL20, RNASEK, KASH5, DIABLO, SSR4P1, KCNE1, HCST, RAB39A, S100A7, C19orf38, STAB1, APOO, PCBD1, TREM2, PTS, ADAM28, IL37,
ATP5PB, SIGLEC17P, OR13A1, LINC00339, DAPL1, WTIP, PYGL, PMPCB, IPO4, KCNJ5, SERINC4, KCTD12, PHPT1, OARD1, ITGAM, FCER1G, SLC52A1, SYT9, UBL5, ZNF407-AS1, LOC124685, H3C11, LINC00602, TSPAN2, MRPL23,
TIMM8B, TUBA1A, SPATA18, PRM2, GOLT1A, NAA38, LIN7B, KIAA0087, RSPH14, EIF5B, SERPINI2, NDUFB7, ALYREF, RBM8A, KRTAP2-1, TMEM256, CBLN1, TNFRSF13C, CHST6, LOC644794, CUTA, KRT83, SEL1L2, CRADD, CCT6A,
PARPBP, TREX1, WASHC5, CHCHD2P6, DUOXA1, FAAP24, PSTPIP1, BAG1, TMEM258, B3GALT4, KRTAP20-3, HLA-DOA, UBE2D2, DIS3L, PRXL2C, CCT6B, NAGK, TPT1P13, CBFB, PRSS42P, GRB10, SPATA32, LOC390282, PSMB6, ACP4,
ARFGEF3, GPNMB, MAEA, GDF15, C12orf75, PAGE1, SPMIP4, SIX6, TLR7, RASAL3, GET1, TCP1, RNGTT, BUD13, MRPL13, RPS27L, CERT1, ZDHHC12, S100A13, ZNF571, HBM, OR8B8, STK32B, SNRPD2, LOC728485,
PCDHB19P, RABL3, ZNF219, RPL27A, OR52R1, YIPF5, CD244, DRC12, MAPK3, CYB561A3, B3GNT5, ADPRS, AMELY, TMEM255A, MTHFS, LINC00475, CSE1L, GYG1, CCNQ, HCK, MND1, MS4A7, TMEM230, TUBBP6, GEMIN8,
PDE6H, PSMB7, CKLF, INKA1, CRACR2B, SPMAP2, NELFE, RNF5P1, JKAMP, ATP5F1EP2, METTL1, BEST4, RPLP2, OR2Y1, GBA3, CLEC17A, ZP2, CETN3, EMC7, RGS19, FOXN3-AS1, SULF2, HINT2, HNRNPC, ZNF185,
PCBP3, AATF, LRRC15, ZNF263, IL23A, CCT7, FLJ38379, ENPP1, CARMIL3, SYK, MYBPC2, HLA-DRA, TIMM10, CPNE2, CYP7A1, ZNF691, ADORA3, DIRC1, COX11, FLJ44635, LINGO4, EMILIN1, EDF1, UGT2B10, KRTAP10-2,
POLR2L, MYL12B, ZNF486, NDUFA11, CD6, MTERF1, AQP8, C11ORF48, CALHM3, SAXO4, DOLK, C1orf226, FCGR1A, NCOA7, E2F5, OR4A47, ISCA2, TMEM176A, NOPCHAP1, CCDC148, RGS18, LOC344382, NDUFC2, LSM3, POLR2I,
ZNF784, LPL, XCR1, CLEC12A, CLTRN, CCDC187, HNF1A, C15orf40, NCR2, TRAPPC4, RTCB, EEF1AKMT1, DHRS4, EMC6, ORC3, TAF7, SETD9, MOSPD2, TLR6, VSIG4, LYZL1, GLTPD2, HACD1, CGB5, PSMG4,
LOC344967, ATOX1, TUBB4A, RGS10, C1orf50, CLCN5, PPP4R4, SCIN, A1BG, LAMTOR4, NEBL-AS1, MAB21L2, CMTM7, SMARCD3, CLEC4A, NFU1, GALNTL6, FAM163A, B3GNT8, POLR2K, FBXL14, PRR13, LRRN4CL, MYH15, WBP1,
LTC4S, OTOS, PRDX4, FABP5, LOC100289143, SLC6A19, MALSU1, AK7, TMEM120A, WDR77, MRGPRD, TNP2, SLC25A1, CHIA, SLC9A7, DERL2, CYB5A, RRAGB, PHGR1, OR2B2, CDC25A, BNIPL, FGGY, TDRD12, TSPAN33,
DHRS4L2, HMGB3P30, TPT1P8, UXT, OR8H3, HRAS, TMEM182, ZBED11, EIF3IP1, SMR3A, ZSWIM7, OR5V1, GPR34, CUTC, VAT1L, MPL, VDAC2, ARF4, SH2D6, GLIPR2, CLNS1A, MRPL51, SCO2, FHIP1A, RORC,
PKIA, MLNR, C1QB, ZWILCH, LOC647030, MAD2L2, ALDH9A1, AKR1B10P1, SLC25A24, COPS4, HMGCLL1, UQCC5, PLA2G12B, TBX10, H2AC7, MARVELD3, GLYATL1P4, PSMC1, ANGPTL6, BRD7, PRAF2, TMEM101, EXOSC1, PHETA1, PIGV,
OR10G2, TRH, OR8H2, PRDX5, CR1, LOC728470, RAD51B, TMEM45A, CHMP4A, DYNC1I1, MMAA, ABHD2, FRMPD3, NOL3, RSU1, MGMT, MRPL11, LOC100130987, SLC27A6, LRRC36, OR1F1, HCG22, SPPL2C, CCDC77, ZSCAN20,
FABP1, UBE2DNL, NSMCE1, GPX5, HAVCR2, UCHL3, SCPEP1, HEATR5B, SLC38A8, RXYLT1, HDAC2, ZNF350, TCEANC, AXDND1, DRD4, C4BPA, C3, IL1B, TMC8, SIGMAR1, SMTNL1, GAMT, ACOT12, DENND11, FAAH,
HOXC4, MRPL57, LY6K, TSR1, PEX7, BPIFB2, RIMOC1, DDX43, YWHAQ, TUBB, OR13C2, DEFB121, PTER, DOLPP1, SUSD3, ATRIP, ACP3, UGT3A1, PARS2, CCSER2, LILRA4, CLN3, NTSR1, LINGO3, NSFL1C,
DDB1, SLC10A2, SPRR1B, VLDLR, TMPRSS7, PGA3, PTGER3, AKR1C1, CD99P1, RIOK2, SPRR2G, RABIF, CHCHD6, C12orf60, ZC2HC1A, WFDC3, EPB41L4A-AS1, SERPINA1, PSMA7, CCDC110, CD53, VMO1, OR6T1, FRA10AC1, TMEM82,
KAAG1, FZD7, SNRPD1, CDC16, EXOSC4, TYR, CASP1, LOC389705, TH, SRP9, NPW, MYO3A, CIMIP2A, OBSCN, WTAP, OSTC, HBBP1, POLR3C, BYSL, ACSM5, CLTCL1, FOXB1, FAM174A, SERPINF2, TRPV6,
ZNF737, ARHGAP12, PEMT, SALL4, B4GALT7, SPATA31J1, ACKR5, SNHG8, CKS1B, TACR2, NENF, KRTAP20-1, OR10V1, TRAPPC13, GPD1, TAAR5, C3orf22, LOC728175, DCANP1, CPAMD8, SDHAF1, SNRPD2P1, ATP5ME, LRRC3B, PQBP1,
CCR5, SPACA3, PTCRA, MCUR1, FTMT, VBP1, EME2, ARHGEF28, MSX2P1, CCNH, TBX19, MOCOS, OSTCP1, SNHG5, KCNMB1, BST1, CRYGN, CPLANE2, VKORC1, CLDND2, GRWD1, LILRP2, WDR3, AOAH, GALNT13,
LAMC2, BCL2A1, CNPY1, SNRPB2, S100Z, RPL29P2, PEX10, NME4, FGF21, FPR1, ERMAP, HEY1, ALG5, ST13P4, HRH4, NSG1, LRATD2, SEMG2, DEFB123, NRL, SIDT2, TNFSF14, TMEM11, DCUN1D5, TMEM147,
RNF181, ZNF826P, SCCPDH, SNU13, SLC71A1, ABCC4, PPP6C, TUBB8, MRPL53, RTL8A, EBP, LIPT2, ZNF529, TIPE2, PELI1, AMIGO2, MEI1, CCNB1, WDR25, STK39, ATP6V0E2, TOGARAM2, OR8J1, TNIP3, SLX9P1,
IL10RA, C5AR1, TMEM208, GKAP1, CYP2A13, TEKT4, KRT78, TREX2, ANKRD6, NKAIN4, PSMA2, LSM4, PSMD10, CABP4, OR11H4, USP9X, PSENEN, UQCC1, RESP18, NDUFB6, MYL11, HPGDS, EEF1G, TRMT61A, CIAO2B,
RRAGC, HTR2C, BUD31, GFER, SLC39A6, TTLL1, LBX2, DRAP1, POLR1F, CTSE, ADISSP, APBB1IP, CCDC163, PODNL1, LIPG, HAGLR, SAP18, CHRM4, UFSP2, IL31, TRIM24, ACTR8, CFAP97, DMC1, MEIOB,
CTR9, LILRA1, TYROBP, TRIM6, PKD1L2, LOC643085, STX12, SEC63, OAZ2, C11orf65, TRMT112, OR11A1, ICAM4, DHRS9, STRAP, ZC4H2, IL27, SLC6A5, FAM8A1, TSG101, PPP1R2, INTS7, CDKN1A, UNG, EIF3I,
P2RY8, MAGEH1, PIM2, LOC441204, SFTPD, ABCF3, SMCR8, RAD1, LOC440173, PPBP, SCN11A, TMEM37, MAGED1, P2RY13, GTF2F2, C22orf39, HLA-DPA1, MIXL1, AKR7A2, CALB2, RAC2, ITM2B, MINAR1, TMEM59, SELENOM,
ILF2, TMEM31, TSHB, PSMB4, KRTAP10-6, APOM, MICOS13, NLRP2, LINC00608, SPMIP8, SCGB2A2, KLK8, ADGRL3, CX3CR1, KIR2DL4, SUMF1, PIGT, CD33, NUDT19, CEP20, OR52N2, ARHGEF37, DDT, SPI1, LIG1,
TMEM222, PYDC1, NSUN7, CPVL, COG5, C5orf15, GPR152, VAV1, H4C8, EMG1, LOC648771, AHCY, PLCXD3, MTCH1, CD37, UBXN8, BHMT, CYP11B1, BAGE, SNX6, SHBG, PCLAF, CCDC112, TUBA1C, PMVK,
ETFB, NAA11, LYPD6B, LPAR4, PRUNE2, KRABD5, PEA15, FCGR1BP, ZNF414, LOC100132977, TBL3, WNT11, TEKT4P2, PSMC1P4, NR5A2, SMAD5-AS1, TP53TG1, LPCAT2, SYNDIG1L, IFI27L1, CUL4A, TIMMDC1, CLPP, PTRHD1, LINC01140,
ENTPD2, AMZ2P1, APLNR, CSN1S1, GJB7, MRPS9, GDF2, TUBB7P, LYSET, RRM1, EXOSC7, BRD7P3, YME1L1, MCAT, ZFP28, SND1, DCT, COL8A2, ATP8B3, MESD, PRR29, CROT, HACL2, RAE1, GNG4,
ISX, CAPNS2, LOC392196, GPR148, FIS1, MSRB2, JCHAIN, TRPM5, AKR1B1, HAX1, FBXO2, ROBO1, TDRKH, KRTAP4-11, IGF2-AS, PCYT2, FNTA, NHLH1, LOC100128288, ADAM6, PTGES2-DT, STT3A, FBP1, NDUFB4, ADH1C,
PRKACG, MYO1F, MGST1, PRSS58, MMP9, ZNF788P, CCDC90B, RAB8B, LOC100287852, CACHD1, RAPSN, LOC389033, PSEN2, GPN3, RPL32, PTCD3, HACD4, FBXO24, SERINC1, PROKR1, LCE6A, WDFY4, HSD17B10, CEP15, LYPD3,
NDST4, PHETA2, OR2M2, UBE2A, RPS18, MIMS1, MORN5, EIF4EBP1, CHODL, SLC25A53, CHID1, PRMT1, RPL12, FHIP2B, FCGR2B, FLJ43681, HMMR, TRAPPC3

Gene list: lingual gyrus, right, striate
